Curated Gene Ontology annotations of one organism
Evidence codes: EXP inferred from experiment; IDA direct assay; IGC genomic context; IPI physical interaction; ISS sequence or structural similarity

O antigen biosynthetic process (biological process, GO:0009243)
- wecA (UDP-N-acetylgalactosamine-undecaprenyl-phosphate N-acetylgalactosaminephosphotransferase): involved in, IDA PMID:21335454

antibiotic catabolic process (biological process, GO:0017001)
- cphA (Metallo-beta-lactamase type 2): involved in, IDA PMID:1856163

cell division (biological process, GO:0051301)
- ftsX (Cell division protein FtsX): involved in, IGC PMID:11430412

symbiont-mediated cAMP intoxication of host cell (biological process, GO:0141042)
- alt (Cytotonic enterotoxin): involved in, EXP PMID:2766121

symbiont-mediated cytolysis of host cell (biological process, GO:0001897)
- aerA (Aerolysin): involved in, EXP PMID:7510043; involved in, EXP PMID:15258571

Gram-negative-bacterium-type cell wall (cellular component, GO:0009276)
- ftsX: located in, ISS

bacterial-type flagellum basal body (cellular component, GO:0009425)
- flgB (Flagellar basal body rod protein FlgB): located in, ISS

cell outer membrane (cellular component, GO:0009279)
- eno (Enolase): located in, EXP PMID:12668143
- exeD (Secretin ExeD): located in, ISS

cell surface (cellular component, GO:0009986)
- eno: located in, EXP PMID:19270100

cytoplasm (cellular component, GO:0005737)
- eno: located in, EXP PMID:12668143
- Q07465 (Ribonuclease): located in, EXP PMID:7685334

extracellular region (cellular component, GO:0005576)
- vgrG1 (Type VI secretion system spike protein VgrG1): located in, EXP PMID:19880608
- eno: located in, EXP PMID:12668143
- lip (Extracellular lipase): located in, EXP PMID:8368830

membrane (cellular component, GO:0016020)
- tapA (Type IV pilus subunit protein TapA): located in, EXP PMID:10858220

periplasmic space (cellular component, GO:0042597)
- Q07465: located in, EXP PMID:7685334

plasma membrane (cellular component, GO:0005886)
- exeJ (Type II secretion system protein J): located in, ISS
- exeI (Type II secretion system protein I): located in, ISS
- exeK (Type II secretion system protein K): located in, ISS
- tapD (Prepilin leader peptidase/N-methyltransferase): located in, ISS
- ftsX: located in, ISS
- exeH (Type II secretion system protein H): located in, ISS
- exeE (Type II secretion system protein E): located in, ISS
- eno: located in, EXP PMID:12668143
- exeL (Type II secretion system protein L): located in, ISS
- exeG (Type II secretion system core protein G): located in, ISS
- exeM (Type II secretion system protein M): located in, ISS

CCA tRNA nucleotidyltransferase activity (molecular function, GO:0004810)
- cca (CCA-adding enzyme): enables, ISS

CCACCA tRNA nucleotidyltransferase activity (molecular function, GO:0160016)
- cca: enables, ISS

NAD+-protein-arginine ADP-ribosyltransferase activity (molecular function, GO:0106274)
- vgrG1: enables, EXP PMID:19880608

adenylate cyclase activity (molecular function, GO:0004016)
- cyaB (Adenylate cyclase CyaB): enables, IDA PMID:9642185

aspartic-type endopeptidase activity (molecular function, GO:0004190)
- tapD: enables, ISS

beta-lactamase activity (molecular function, GO:0008800)
- cphA: enables, IDA PMID:2327760; enables, IDA PMID:15588826; enables, EXP PMID:17307979

identical protein binding (molecular function, GO:0042802)
- aerA: enables, IPI with UniProtKB:P09167 PMID:16424900; enables, IPI with UniProtKB:P09167 PMID:23912165

phosphopyruvate hydratase activity (molecular function, GO:0004634)
- eno: enables, EXP PMID:12668143

phosphotransferase activity, for other substituted phosphate groups (molecular function, GO:0016780)
- wecA: enables, IDA PMID:21335454

protein binding (molecular function, GO:0005515)
- acrH (AcrH): enables, IPI with UniProtKB:Q6TLM0 PMID:26439768
- aopB (Translocator protein BipB-like C-terminal domain-containing protein): enables, IPI with UniProtKB:Q6TLM1 PMID:26439768

protein-exporting ATPase activity (molecular function, GO:0008564)
- exeE: enables, ISS

triacylglycerol lipase activity (molecular function, GO:0004806)
- lip: enables, EXP PMID:8368830

zinc ion binding (molecular function, GO:0008270)
- cphA: enables, IDA PMID:17307979; enables, IDA PMID:19651913

Organism: Aeromonas hydrophila
